Organism: Saccharomyces cerevisiae
Source: Enrichr library PPI Hub Proteins
Set type: proteins that physically interact with the named protein or belong to its complex
Resource: http://amp.pharm.mssm.edu/X2K

Genes (126):
- ABP1 (Abp1p)
- ACO1 (aconitate hydratase ACO1)
- AIM41 (Aim41p)
- AMS1 (alpha-mannosidase)
- APE1 (metalloaminopeptidase APE1)
- ASC1 (40S ribosomal protein RACK1 ASC1)
- ATG11 (autophagy protein ATG11)
- ATG19 (Atg19p)
- ATG34 (Atg34p)
- ATP4 (F1F0 ATP synthase subunit 4)
- BCK2 (Bck2p)
- BEM2 (GTPase-activating protein BEM2)
- BFR2 (rRNA-processing protein BFR2)
- BUD14 (protein phosphatase regulator BUD14)
- BUL2 (ubiquitin-ubiquitin ligase BUL2)
- CAR2 (ornithine-oxo-acid transaminase)
- CDC25 (Ras family guanine nucleotide exchange factor CDC25)
- CKA2 (casein kinase 2 catalytic subunit CKA2)
- COR1 (ubiquinol--cytochrome-c reductase subunit COR1)
- CRZ1 (DNA-binding transcription factor CRZ1)
- CSM1 (Csm1p)
- CYS4 (cystathionine beta-synthase CYS4)
- DCP1 (Dcp1p)
- DCP2 (decapping enzyme complex catalytic subunit)
- DED1 (DEAD-box ATP-dependent RNA helicase DED1)
- DIM1 (putative dimethyladenosine transferase)
- DNM1 (dynamin-related GTPase DNM1)
- ECM4 (S-glutathionyl-(chloro)hydroquinone reductase)
- EDC3 (Edc3p)
- EDE1 (Ede1p)
- EGD2 (Egd2p)
- ELP2 (Elongator subunit ELP2)
- ELP3 (Elongator subunit ELP3)
- ENP1 (snoRNA-binding rRNA-processing protein ENP1)
- FPR3 (peptidylprolyl isomerase FPR3)
- GAC1 (protein phosphatase regulator GAC1)
- GAS1 (1,3-beta-glucanosyltransferase GAS1)
- GCN2 (serine/threonine-protein kinase GCN2)
- GCN3 (translation initiation factor eIF2B subunit alpha)
- GIS4 (Gis4p)
- GLC7 (type 1 serine/threonine-protein phosphatase catalytic subunit GLC7)
- GPH1 (glycogen phosphorylase)
- GSY1 (glycogen (starch) synthase GSY1)
- GSY2 (glycogen (starch) synthase GSY2)
- HAA1 (Haa1p)
- HAP2 (transcription activator HAP2)
- HCA4 (RNA-dependent ATPase HCA4)
- HHF1 (histone H4)
- HSP104 (chaperone ATPase HSP104)
- HXT7 (hexose transporter HXT7)
- HYP2 (translation elongation factor eIF-5A)
- IKI3 (Elongator subunit IKI3)
- IPP1 (inorganic diphosphatase IPP1)
- IRA1 (GTPase-activating protein IRA1)
- IRA2 (Ras GTPase activating protein IRA2)
- LOC1 (Loc1p)
- LSP1 (lipid-binding protein LSP1)
- LTV1 (ribosome biogenesis protein LTV1)
- MDH1 (malate dehydrogenase MDH1)
- MDS3 (Mds3p)
- MGE1 (mitochondrial nucleotide exchange factor MGE1)
- MIH1 (putative tyrosine protein phosphatase MIH1)
- MPS1 (serine/threonine/tyrosine protein kinase MPS1)
- MRPL10 (mitochondrial 54S ribosomal protein uL15m MRPL10)
- MSN4 (stress-responsive transcriptional activator MSN4)
- NAM7 (ATP-dependent RNA helicase NAM7)
- NOB1 (rRNA-binding endoribonuclease)
- NPR1 (serine/threonine protein kinase NPR1)
- NSA1 (ribosome biosynthesis protein NSA1)
- NSP1 (FG-nucleoporin NSP1)
- NUG1 (RNA-binding GTPase NUG1)
- NUP159 (FG-nucleoporin NUP159)
- NUP82 (linker nucleoporin NUP82)
- OYE2 (NADPH dehydrogenase)
- PAK1
- PCL10 (Pcl10p)
- PEX19 (Pex19p)
- PFS1 (Pfs1p)
- PIL1 (lipid-binding protein PIL1)
- PIN4 (Pin4p)
- PMD1 (Pmd1p)
- PNO1 (Pno1p)
- PTC3 (type 2C protein phosphatase PTC3)
- PTC4 (type 2C protein phosphatase PTC4)
- PUF3 (mRNA-binding protein PUF3)
- RAD51 (recombinase RAD51)
- RIM15 (protein kinase RIM15)
- RIO1 (protein kinase RIO1)
- RIO2 (protein kinase RIO2)
- ROK1 (RNA-dependent ATPase ROK1)
- RPC19 (DNA-directed RNA polymerase core subunit RPC19)
- RPL4A (60S ribosomal protein uL4 RPL4A)
- RPM2 (ribonuclease P)
- RPS11A (40S ribosomal protein uS17 RPS11A)
- RPS17B (40S ribosomal protein eS17 RPS17B)
- RPS22A (40S ribosomal protein uS8 RPS22A)
- RPS24A (40S ribosomal protein eS24 RPS24A)
- RPS3 (40S ribosomal protein uS3 RPS3)
- RPS4A (40S ribosomal protein eS4 RPS4A)
- RPS5 (40S ribosomal protein uS7 RPS5)
- RPS8A (40S ribosomal protein eS8 RPS8A)
- RPS9A (40S ribosomal protein uS4 RPS9A)
- RPS9B (40S ribosomal protein uS4 RPS9B)
- RTG3 (Rtg3p)
- SAP185 (Sap185p)
- SAP190 (Sap190p)
- SAS10 (rRNA-processing protein SAS10)
- SCP160 (Scp160p)
- SEC2 (guanine nucleotide exchange factor SEC2)
- SEC23 (GTPase-activating protein SEC23)
- SES1 (serine--tRNA ligase SES1)
- SFB3 (Sfb3p)
- SGM1 (Sgm1p)
- SIT4 (type 2A-related serine/threonine-protein phosphatase SIT4)
- SSA1 (Hsp70 family ATPase SSA1)
- SSB2 (Hsp70 family ATPase SSB2)
- SSE2 (adenyl-nucleotide exchange factor SSE2)
- TGL1 (sterol esterase)
- TMA19 (Tma19p)
- TSR1 (small subunit rRNA maturation protein TSR1)
- UBC7 (E2 ubiquitin-conjugating protein UBC7)
- URA2 (bifunctional carbamoylphosphate synthetase/aspartate transcarbamylase)
- URE2 (glutathione peroxidase)
- UTP7 (Utp7p)
- VMA4 (H(+)-transporting V1 sector ATPase subunit E)
- WHI3 (mRNA-binding protein WHI3)

Gene set: HRR25
